mitochondrial complex III deficiency nuclear type 2
Rattus norvegicus, Alliance of Genome Resources disease annotations

A mitochondrial metabolism disease characterized by motor disability, with ataxia, apraxia, dystonia, and dysarthria, associated with necrotic lesions throughout the brain and has material basis in mutation in the TTC19 gene on chromosome 17. It has an autosomal recessive inheritance pattern.

Identifier: DOID:0060351
Synonyms: MC3DN2
Parent terms: is a mitochondrial complex III deficiency
Evidence codes: IEA electronic annotation

Associated genes (1):
- Ttc19 (tetratricopeptide repeat domain 19): implicated via orthology, IEA based on TTC19 (Hsa), Ttc19 (Dme)
